# DAMNACANTHAL

Organism: Homo sapiens
Source: DGIdb

Targets (4):
- MAPT (microtubule associated protein tau): DTC
- VDR (vitamin D receptor): DTC
- ALDH1A1 (aldehyde dehydrogenase 1 family member A1): DTC
- EHMT2 (euchromatic histone lysine methyltransferase 2): DTC
